KDM2B (lysine demethylase 2B) (part 2 of 4)
Homo sapiens, TFLink, small- and large-scale evidence

Targets, continued:
EEPD1, EFCAB10, EFCAB11, EFCAB12, EFCAB13, EFCAB14, EFCAB5, EFCAB6, EFCAB7, EFCC1, EFEMP1, EFEMP2, EFHB, EFHC1, EFHC2, EFHD1, EFHD2, EFL1, EFNA1, EFNA2, EFNA3, EFNA4, EFNA5, EFNB1, EFNB2,
EFNB3, EFR3B, EFS, EFTUD2, EGF, EGFL6, EGFL7, EGFLAM, EGFR, EGLN2, EGLN3, EGR1, EGR2, EGR3, EGR4, EHBP1, EHBP1L1, EHD1, EHD2, EHD3, EHD4, EHHADH, EHMT1, EHMT2, EI24,
EID1, EIF1, EIF1AD, EIF1AX, EIF1B, EIF2A, EIF2AK1, EIF2AK2, EIF2AK4, EIF2B1, EIF2B2, EIF2B3, EIF2B4, EIF2B5, EIF2D, EIF2S1, EIF2S2, EIF2S3, EIF3A, EIF3B, EIF3D, EIF3E, EIF3F, EIF3G, EIF3H,
EIF3I, EIF3J, EIF3K, EIF3L, EIF3M, EIF4A1, EIF4A2, EIF4A3, EIF4B, EIF4E, EIF4E1B, EIF4E2, EIF4E3, EIF4EBP1, EIF4EBP2, EIF4ENIF1, EIF4G1, EIF4G2, EIF4G3, EIF4H, EIF5, EIF5A, EIF5A2, EIF5B, EIF6,
EIPR1, ELAC1, ELAC2, ELANE, ELAPOR1, ELAPOR2, ELAVL1, ELAVL2, ELAVL3, ELF1, ELF2, ELF4, ELFN2, ELK1, ELK3, ELK4, ELL, ELL2, ELL3, ELMO1, ELMO2, ELMOD1, ELMOD2, ELMOD3, ELN,
ELOA, ELOB, ELOC, ELOF1, ELOVL1, ELOVL2, ELOVL3, ELOVL4, ELOVL5, ELOVL6, ELOVL7, ELP1, ELP2, ELP3, ELP4, ELP5, ELP6, EMB, EMC1, EMC10, EMC2, EMC3, EMC4, EMC6, EMC7,
EMC8, EMC9, EMD, EME1, EME2, EMG1, EMID1, EMILIN1, EMILIN2, EMILIN3, EML1, EML2, EML3, EML4, EML5, EML6, EMP2, EMP3, EMSY, EMX1, EMX2, EN1, EN2, ENAH, ENC1,
ENDOD1, ENDOG, ENDOU, ENDOV, ENG, ENGASE, ENHO, ENKD1, ENKUR, ENO1, ENO2, ENO3, ENO4, ENOPH1, ENOSF1, ENOX1, ENOX2, ENPP1, ENPP2, ENPP3, ENPP5, ENPP7, ENSA, ENTPD2, ENTPD3,
ENTPD4, ENTPD5, ENTPD6, ENTPD7, ENTPD8, ENTR1, ENTREP1, ENTREP2, ENTREP3, ENY2, EOGT, EOLA1, EOLA2, EOMES, EP300, EP400, EP400P1, EPAS1, EPB41, EPB41L1, EPB41L2, EPB41L3, EPB41L4A, EPB41L4B, EPB41L5,
EPC1, EPC2, EPCAM, EPDR1, EPG5, EPHA1, EPHA10, EPHA2, EPHA3, EPHA4, EPHA5, EPHA6, EPHA7, EPHA8, EPHB1, EPHB2, EPHB3, EPHB4, EPHB6, EPHX1, EPHX2, EPHX3, EPHX4, EPM2A, EPM2AIP1,
EPN1, EPN2, EPN3, EPO, EPOR, EPPK1, EPRS1, EPS15, EPS15L1, EPS8, EPS8L1, EPS8L2, EPSTI1, ERAL1, ERAP1, ERAS, ERBB2, ERBB3, ERBB4, ERBIN, ERC1, ERC2, ERCC1, ERCC2, ERCC3,
ERCC4, ERCC5, ERCC6, ERCC6L, ERCC6L2, ERCC8, EREG, ERF, ERFE, ERG, ERG28, ERGIC1, ERGIC2, ERGIC3, ERH, ERI1, ERI2, ERI3, ERICH1, ERICH3, ERICH4, ERICH5, ERICH6, ERICH6B, ERLEC1,
ERLIN1, ERLIN2, ERLN, ERMAP, ERMARD, ERMP1, ERN1, ERN2, ERO1A, ERO1B, ERP29, ERP44, ERRFI1, ERV3-1, ERVK3-1, ERVMER34-1, ESAM, ESCO2, ESD, ESF1, ESPL1, ESPN, ESPNL, ESR1, ESR2,
ESRP1, ESRP2, ESRRA, ESRRB, ESRRG, ESS2, ESX1, ESYT1, ESYT2, ESYT3, ETAA1, ETF1, ETFA, ETFB, ETFBKMT, ETFDH, ETFRF1, ETHE1, ETNK1, ETNK2, ETNPPL, ETS1, ETS2, ETV1, ETV2,
ETV3, ETV4, ETV5, ETV6, ETV7, EVA1A, EVA1B, EVA1C, EVC, EVC2, EVI5, EVI5L, EVL, EVPL, EVPLL, EVX1, EWSR1, EXD1, EXD2, EXD3, EXO1, EXO5, EXOC1, EXOC1L, EXOC2,
EXOC3, EXOC3L1, EXOC3L4, EXOC4, EXOC5, EXOC6, EXOC7, EXOC8, EXOG, EXOSC1, EXOSC2, EXOSC3, EXOSC4, EXOSC5, EXOSC6, EXOSC7, EXOSC8, EXOSC9, EXT1, EXT2, EXTL1, EXTL2, EXTL3, EYA1, EYA2,
EYA3, EYA4, EZH1, EZH2, EZR, F11R, F12, F2R, F2RL1, F2RL3, F3, F5, F7, F8, FA2H, FAABTP, FAAH, FAAP100, FAAP20, FAAP24, FABP3, FABP5, FADD, FADS1, FADS2,
FADS3, FADS6, FAF1, FAF2, FAH, FAHD1, FAHD2A, FAHD2B, FAIM, FAIM2, FAM107B, FAM110A, FAM110B, FAM110C, FAM111A, FAM111B, FAM114A1, FAM114A2, FAM117A, FAM117B, FAM120A, FAM120A2P, FAM120AOS, FAM120B, FAM120C,
FAM124A, FAM131A, FAM131B, FAM131C, FAM133A, FAM133B, FAM135A, FAM135B, FAM13A, FAM13B, FAM13C, FAM149A, FAM149B1, FAM151B, FAM153A, FAM153B, FAM156A, FAM161A, FAM161B, FAM162A, FAM162B, FAM163A, FAM163B, FAM167A, FAM168A,
FAM168B, FAM169A, FAM171A1, FAM171A2, FAM171B, FAM174A, FAM174B, FAM174C, FAM177A1, FAM178B, FAM181B, FAM182B, FAM184A, FAM184B, FAM185A, FAM187A, FAM193A, FAM193B, FAM199X, FAM204A, FAM20A, FAM20B, FAM20C, FAM216A, FAM217A,
FAM217B, FAM218A, FAM219A, FAM219B, FAM220A, FAM221A, FAM221B, FAM222A, FAM222B, FAM227A, FAM227B, FAM228B, FAM229A, FAM229B, FAM234A, FAM234B, FAM237B, FAM240C, FAM241B, FAM24B, FAM32A, FAM3A, FAM3B, FAM3C, FAM3D,
FAM43A, FAM47E, FAM50A, FAM50B, FAM53A, FAM53B, FAM53C, FAM76B, FAM78A, FAM78B, FAM81A, FAM86B1, FAM86B2, FAM86C1P, FAM89A, FAM89B, FAM8A1, FAM90A1, FAM91A1, FAN1, FANCA, FANCB, FANCC, FANCD2, FANCG,
FANCI, FANCL, FANCM, FANK1, FAR1, FAR2, FARP1, FARP2, FARS2, FARSA, FARSB, FAS, FASN, FASTK, FASTKD1, FASTKD2, FASTKD3, FASTKD4, FASTKD5, FAT1, FAT4, FAU, FAXC, FBF1, FBH1,
FBL, FBLIM1, FBLL1, FBLN1, FBLN2, FBLN5, FBLN7, FBN1, FBN2, FBN3, FBP1, FBRS, FBRSL1, FBXL12, FBXL13, FBXL14, FBXL15, FBXL16, FBXL17, FBXL18, FBXL19, FBXL2, FBXL20, FBXL3, FBXL4,
FBXL5, FBXL6, FBXL7, FBXL8, FBXL9P, FBXO10, FBXO11, FBXO15, FBXO16, FBXO17, FBXO2, FBXO21, FBXO22, FBXO24, FBXO25, FBXO27, FBXO28, FBXO3, FBXO30, FBXO31, FBXO32, FBXO33, FBXO34, FBXO36, FBXO38,
FBXO39, FBXO4, FBXO41, FBXO42, FBXO43, FBXO44, FBXO45, FBXO46, FBXO47, FBXO48, FBXO5, FBXO6, FBXO7, FBXO8, FBXO9, FBXW11, FBXW2, FBXW4, FBXW5, FBXW7, FBXW8, FBXW9, FCF1, FCGRT, FCHO1,
FCHO2, FCHSD1, FCHSD2, FCMR, FCN2, FCRLB, FCSK, FDFT1, FDPS, FDX1, FDX2, FDXR, FECH, FEM1A, FEM1B, FEM1C, FEN1, FER, FERMT1, FERMT2, FERMT3, FERRY3, FES, FEV, FEZ1,
FEZF1, FEZF2, FFAR4, FGB, FGD1, FGD3, FGD4, FGD6, FGF1, FGF10, FGF11, FGF12, FGF13, FGF14, FGF16, FGF18, FGF19, FGF2, FGF20, FGF22, FGF3, FGF4, FGF5, FGF8, FGF9,
FGFBP2, FGFR1, FGFR1OP2, FGFR2, FGFR3, FGFR4, FGFRL1, FGGY, FGL2, FGR, FH, FHAD1, FHDC1, FHIP1A, FHIP1B, FHIP2A, FHIP2B, FHIT, FHL1, FHL2, FHL3, FHOD1, FHOD3, FIBCD1, FIBP,
FICD, FIG4, FIGN, FIGNL1, FILIP1L, FIP1L1, FIRRM, FIS1, FITM2, FIZ1, FJX1, FKBP10, FKBP11, FKBP15, FKBP1A, FKBP1B, FKBP2, FKBP3, FKBP4, FKBP5, FKBP7, FKBP8, FKBP9, FKBPL, FKRP,
FKTN, FLCN, FLI1, FLII, FLNA, FLNB, FLNC, FLOT1, FLOT2, FLRT2, FLRT3, FLT1, FLT3, FLT3LG, FLT4, FLVCR1, FLVCR2, FLYWCH1, FLYWCH2, FMC1, FMN1, FMN2, FMNL1, FMNL2, FMNL3,
FMO5, FMR1, FN1, FN3K, FN3KRP, FNBP1, FNBP1L, FNDC1, FNDC10, FNDC11, FNDC3A, FNDC3B, FNDC4, FNDC5, FNIP1, FNIP2, FNTA, FNTB, FOCAD, FOLH1, FOS, FOSB, FOSL1, FOSL2, FOXA1,
FOXA2, FOXA3, FOXB1, FOXB2, FOXC1, FOXC2, FOXD1, FOXD3, FOXD4, FOXE1, FOXF1, FOXF2, FOXG1, FOXI2, FOXI3, FOXJ1, FOXJ2, FOXJ3, FOXK1, FOXK2, FOXL1, FOXL2, FOXL2NB, FOXL3, FOXM1,
FOXN2, FOXN3, FOXN4, FOXO1, FOXO3, FOXO4, FOXO6, FOXP1, FOXP2, FOXP3, FOXP4, FOXQ1, FOXR1, FOXRED1, FOXRED2, FPGS, FPGT, FRA10AC1, FRAS1, FRAT1, FRAT2, FREM3, FREY1, FRG1, FRMD3,
FRMD4A, FRMD4B, FRMD5, FRMD6, FRMD8, FRMPD1, FRMPD4, FRRS1, FRRS1L, FRS2, FRS3, FRY, FRYL, FRZB, FSAF1, FSCN1, FSCN2, FSD1, FSD1L, FSIP1, FSIP2, FST, FSTL1, FSTL3, FSTL4,
FSTL5, FTCD, FTCDNL1, FTH1, FTL, FTO, FTSJ1, FTSJ3, FUBP1, FUBP3, FUCA2, FUNDC1, FUNDC2, FUOM, FURIN, FUS, FUT4, FUT7, FUT8, FUT9, FUZ, FXN, FXR1, FXR2, FXYD1,
FXYD3, FXYD5, FXYD6, FXYD7, FYCO1, FYN, FYRD1, FYTTD1, FZD1, FZD10, FZD2, FZD3, FZD4, FZD5, FZD6, FZD7, FZD8, FZD9, FZR1, G0S2, G2E3, G3BP1, G3BP2, G6PC3, G6PD,
GAA, GAB1, GAB2, GAB4, GABARAP, GABARAPL1, GABARAPL2, GABBR1, GABBR2, GABPA, GABPB1, GABPB2, GABRA1, GABRA2, GABRA4, GABRA5, GABRA6, GABRB1, GABRB2, GABRB3, GABRD, GABRE, GABRG3, GABRQ, GAD1,
GAD2, GADD45A, GADD45B, GADD45G, GADL1, GAK, GAL, GAL3ST1, GAL3ST3, GAL3ST4, GALC, GALE, GALK1, GALK2, GALM, GALNS, GALNT1, GALNT10, GALNT11, GALNT12, GALNT13, GALNT14, GALNT16, GALNT17, GALNT18,
GALNT2, GALNT3, GALNT4, GALNT6, GALNT7, GALNT8, GALNT9, GALNTL6, GALR1, GALR2, GALT, GAMT, GANAB, GANC, GAPDH, GAPVD1, GAR1, GAREM1, GAREM2, GARIN5A, GARNL3, GARRE1, GARS1, GART, GAS1,
GAS2, GAS2L1, GAS2L2, GAS2L3, GAS6, GAS7, GASK1A, GASK1B, GATA2, GATA3, GATA4, GATA5, GATA6, GATAD2A, GATAD2B, GATB, GATC, GATD1, GATM, GBA1, GBA2, GBGT1, GBP5, GBP7, GBX1,
GBX2, GCA, GCAT, GCC1, GCC2, GCDH, GCFC2, GCGR, GCH1, GCHFR, GCK, GCLC, GCLM, GCM2, GCN1, GCNT1, GCNT2, GCSAML, GCSH, GDA, GDAP1, GDAP1L1, GDAP2, GDE1, GDF1,
GDF10, GDF11, GDF15, GDF5, GDF6, GDF7, GDF9, GDI1, GDI2, GDNF, GDPD1, GDPD3, GDPD5, GDPGP1, GEM, GEMIN2, GEMIN4, GEMIN6, GEMIN7, GEMIN8, GEN1, GET1, GET3, GET4, GFAP,
GFER, GFI1, GFI1B, GFM1, GFM2, GFOD1, GFOD2, GFPT1, GFPT2, GFRA1, GFRA2, GFRA3, GFUS, GFY, GGA1, GGA2, GGA3, GGACT, GGCT, GGCX, GGH, GGN, GGNBP2, GGPS1, GGT6,
GGT7, GHDC, GHR, GHRHR, GID4, GID8, GIGYF1, GIGYF2, GIMAP1-GIMAP5, GIMAP5, GIN1, GINM1, GINS1, GINS2, GINS3, GINS4, GIPC1, GIPC2, GIPC3, GIPR, GIT1, GIT2, GJA3, GJA4, GJB2,
GJB3, GJB6, GJC1, GJC3, GJD2, GK, GK2, GK5, GKAP1, GLB1, GLB1L, GLB1L2, GLB1L3, GLCCI1, GLCE, GLDC, GLDN, GLE1, GLG1, GLI1, GLI2, GLI3, GLI4, GLIPR1L1, GLIPR1L2,
GLIPR2, GLIS1, GLIS3, GLMN, GLMP, GLO1, GLOD4, GLOD5, GLP1R, GLRA3, GLRB, GLRX, GLRX2, GLRX3, GLRX5, GLS, GLS2, GLT1D1, GLT8D1, GLT8D2, GLTP, GLUD1, GLUD2, GLUL, GLYATL1,
GLYCTK, GLYR1, GM2A, GMCL1, GMDS, GMEB1, GMEB2, GMFB, GMFG, GMIP, GMNC, GMNN, GMPPA, GMPPB, GMPR, GMPS, GNA11, GNA13, GNA14, GNA15, GNAI1, GNAI2, GNAI3, GNAL, GNAO1,
GNAQ, GNAS, GNAT1, GNAT2, GNAZ, GNB1, GNB1L, GNB2, GNB4, GNB5, GNE, GNG10, GNG11, GNG12, GNG2, GNG4, GNG5, GNG7, GNG8, GNGT2, GNL1, GNL2, GNL3, GNL3L, GNMT,
GNPAT, GNPDA1, GNPDA2, GNPNAT1, GNPTAB, GNPTG, GOLGA1, GOLGA2, GOLGA3, GOLGA4, GOLGA7, GOLGA7B, GOLGA8A, GOLGA8B, GOLGB1, GOLIM4, GOLM1, GOLM2, GOLPH3, GOLPH3L, GOLT1A, GOLT1B, GON4L, GON7, GOPC,
GORAB, GORASP1, GORASP2, GOSR1, GOSR2, GOT1, GOT2, GP1BB, GP6, GP9, GPAA1, GPALPP1, GPAM, GPANK1, GPAT3, GPAT4, GPATCH1, GPATCH11, GPATCH2, GPATCH2L, GPATCH4, GPATCH8, GPBP1, GPBP1L1, GPC1,
GPC2, GPC3, GPC4, GPC5, GPCPD1, GPD1L, GPD2, GPER1, GPHN, GPHRA, GPHRB, GPI, GPLD1, GPM6A, GPM6B, GPN1, GPN2, GPN3, GPNMB, GPR101, GPR107, GPR108, GPR12, GPR132, GPR135,
GPR137, GPR137B, GPR137C, GPR139, GPR143, GPR146, GPR153, GPR155, GPR156, GPR157, GPR158, GPR160, GPR161, GPR162, GPR173, GPR176, GPR180, GPR19, GPR21, GPR27, GPR3, GPR35, GPR37, GPR39, GPR4,
GPR50, GPR55, GPR63, GPR68, GPR83, GPR85, GPRASP1, GPRASP2, GPRASP3, GPRC5A, GPRC5B, GPRC5C, GPRC5D, GPRIN1, GPRIN2, GPRIN3, GPS1, GPS2, GPSM1, GPSM2, GPSM3, GPT, GPT2, GPX1, GPX3,
GPX4, GPX7, GPX8, GRAMD1A, GRAMD1B, GRAMD1C, GRAMD2A, GRAMD2B, GRAMD4, GRB10, GRB14, GRB2, GRB7, GREB1, GREB1L, GREM1, GREM2, GRHL1, GRHL2, GRHL3, GRHPR, GRIA2, GRIA4, GRID1, GRID2,
GRID2IP, GRIFIN, GRIK1, GRIK3, GRIK4, GRIK5, GRIN1, GRIN2A, GRIN2B, GRIN2C, GRIN2D, GRIN3B, GRINA, GRIPAP1, GRK2, GRK3, GRK4, GRK5, GRK6, GRM1, GRM3, GRM4, GRM5, GRM7, GRM8,
GRN, GRP, GRPEL1, GRPEL2, GRSF1, GRTP1, GRWD1, GSAP, GSC2, GSDMA, GSDMD, GSDME, GSE1, GSG1L, GSK3A, GSK3B, GSKIP, GSN, GSPT1, GSPT2, GSR, GSS, GSTA4, GSTCD, GSTK1,
GSTM1, GSTM2, GSTM3, GSTM4, GSTM5, GSTO1, GSTO2, GSTP1, GSTZ1, GSX1, GSX2, GTF2A1, GTF2B, GTF2E2, GTF2F1, GTF2F2, GTF2H1, GTF2H2C, GTF2H3, GTF2H4, GTF2H5, GTF2I, GTF2IRD1, GTF3A, GTF3C1,
GTF3C2, GTF3C3, GTF3C4, GTF3C5, GTF3C6, GTPBP1, GTPBP10, GTPBP2, GTPBP3, GTPBP4, GTPBP6, GTPBP8, GTSE1, GTSF1, GUCA2A, GUCD1, GUCY1A1, GUCY1A2, GUCY1B1, GUCY2D, GUF1, GUK1, GULP1, GUSB, GVQW3,
GXYLT1, GXYLT2, GYG1, GYG2, GYS1, GZF1, H1-0, H1-10, H1-2, H1-4, H2AC11, H2AC12, H2AC14, H2AC20, H2AC21, H2AC25, H2AC4, H2AC6, H2AC7, H2AJ, H2AZ1, H2AZ2, H2BC11, H2BC12, H2BC15,
H2BC17, H2BC18, H2BC21, H2BC26, H2BC3, H2BC4, H2BC5, H3-3A, H3C1, H4C1, H6PD, HAAO, HABP4, HACD1, HACD2, HACD3, HACD4, HACE1, HACL1, HACL2, HADH, HADHA, HADHB, HAGH, HAGHL,
HAND1, HAND2, HAP1, HAPLN1, HAPLN3, HAPLN4, HAPSTR1, HARBI1, HARS1, HARS2, HAS1, HAS2, HAS3, HASPIN, HAT1, HAUS1, HAUS2, HAUS3, HAUS4, HAUS5, HAUS6, HAUS7, HAUS8, HAVCR2, HAX1,
HBA1, HBEGF, HBM, HBP1, HBQ1, HBS1L, HCCS, HCFC1, HCFC1R1, HCFC2, HCK, HCN1, HCN2, HCN3, HCN4, HCRTR1, HDAC1, HDAC10, HDAC11, HDAC2, HDAC3, HDAC4, HDAC5, HDAC6, HDAC7,
HDAC8, HDAC9, HDDC2, HDDC3, HDGF, HDGFL2, HDGFL3, HDHD2, HDHD3, HDHD5, HDIP1, HDLBP, HEATR1, HEATR4, HEATR5A, HEATR5B, HEATR6, HEBP1, HEBP2, HECA, HECTD1, HECTD2, HECTD3, HECTD4, HECW1,
HECW2, HEG1, HELB, HELLS, HELQ, HELZ, HELZ2, HEMGN, HEMK1, HEMK2, HENMT1, HERC1, HERC3, HERC4, HERC5, HERC6, HERPUD1, HERPUD2, HES2, HES3, HES4, HES5, HES6, HESX1, HEXA,
HEXB, HEXD, HEXIM1, HEXIM2, HEY1, HEY2, HEYL, HFE, HFM1, HGFAC, HGH1, HGS, HGSNAT, HHAT, HHEX, HHIP, HHIPL1, HIBADH, HIBCH, HIC1, HIC2, HID1, HIF1A, HIF1AN, HIGD1A,
HIGD2A, HIGD2B, HIKESHI, HILPDA, HINFP, HINT1, HINT2, HINT3, HIP1, HIP1R, HIPK1, HIPK2, HIPK3, HIRA, HIRIP3, HIVEP1, HIVEP2, HIVEP3, HJURP, HJV, HK1, HK2, HKDC1, HLA-A, HLA-B,
HLA-C, HLA-DMA, HLA-DOA, HLA-DPA1, HLA-DPB1, HLA-F, HLA-G, HLCS, HLF, HLTF, HLX, HM13, HMBOX1, HMBS, HMCES, HMCN1, HMCN2, HMG20A, HMG20B, HMGA1, HMGA2, HMGB1, HMGB2, HMGB3, HMGCL,
HMGCLL1, HMGCR, HMGCS1, HMGN1, HMGN2, HMGN3, HMGN4, HMGN5, HMGXB3, HMGXB4, HMMR, HMOX1, HMOX2, HMSD, HMX1, HMX3, HNF4G, HNMT, HNRNPA0, HNRNPA1, HNRNPA2B1, HNRNPA3, HNRNPAB, HNRNPD, HNRNPDL,
HNRNPF, HNRNPH1, HNRNPH2, HNRNPH3, HNRNPK, HNRNPL, HNRNPLL, HNRNPM, HNRNPR, HNRNPU, HNRNPUL1, HNRNPUL2, HNRNPUL2-BSCL2, HOATZ, HOMER1, HOMER2, HOMER3, HOMEZ, HOOK1, HOOK2, HOOK3, HOPX, HORMAD2, HOXA1, HOXA10,
HOXA11, HOXA13, HOXA2, HOXA3, HOXA4, HOXA5, HOXA6, HOXA7, HOXA9, HOXB2, HOXB3, HOXB5, HOXB6, HOXB7, HOXB8, HOXB9, HOXC10, HOXC13, HOXC4, HOXC5, HOXC8, HOXC9, HOXD1, HOXD10, HOXD11,
HOXD12, HOXD13, HOXD3, HOXD4, HOXD8, HOXD9, HP1BP3, HPCA, HPCAL1, HPCAL4, HPF1, HPGD, HPN, HPRT1, HPS1, HPS3, HPS4, HPS5, HPS6, HPSE, HPSE2, HR, HRAS, HRH1, HRH2,
HRH3, HRK, HROB, HS1BP3, HS2ST1, HS3ST1, HS3ST2, HS3ST3A1, HS3ST4, HS3ST5, HS3ST6, HS6ST1, HS6ST3, HSBP1, HSBP1L1, HSCB, HSD11B1L, HSD11B2, HSD17B1, HSD17B10, HSD17B11, HSD17B12, HSD17B14, HSD17B4, HSD17B6,
HSD17B7, HSD3B7, HSDL1, HSDL2, HSF1, HSF2BP, HSF4, HSF5, HSH2D, HSP90AA1, HSP90AB1, HSP90B1, HSPA12A, HSPA12B, HSPA13, HSPA14, HSPA1A, HSPA1B, HSPA1L, HSPA2, HSPA4, HSPA4L, HSPA5, HSPA6, HSPA8,
HSPA9, HSPB1, HSPB2-C11orf52, HSPB3, HSPB6, HSPB8, HSPB9, HSPBAP1, HSPBP1, HSPD1, HSPE1, HSPE1-MOB4, HSPG2, HSPH1, HTATIP2, HTATSF1, HTD2, HTR1B, HTR2A, HTR4, HTR5A, HTR6, HTR7, HTRA1, HTRA2,
HTRA3, HTRA4, HTT, HUNK, HUS1, HUWE1, HVCN1, HYAL2, HYAL3, HYDIN, HYI, HYKK, HYLS1, HYOU1, HYPK, IAH1, IARS1, IBA57, IBTK, ICA1, ICA1L, ICAM1, ICAM2, ICAM3, ICAM4,
ICAM5, ICE1, ICE2, ICMT, ID1, ID2, ID3, ID4, IDE, IDH1, IDH2, IDH3A, IDH3B, IDH3G, IDI1, IDNK, IDO1, IDS, IDUA, IER2, IER3, IER3IP1, IER5, IER5L, IFFO1,
IFFO2, IFI16, IFI27L1, IFI27L2, IFI30, IFIH1, IFIT5, IFITM1, IFITM10, IFITM2, IFITM3, IFNAR1, IFNAR2, IFNGR2, IFNLR1, IFRD1, IFRD2, IFT122, IFT140, IFT172, IFT20, IFT22, IFT25, IFT27, IFT38,
IFT43, IFT46, IFT52, IFT54, IFT56, IFT57, IFT70A, IFT70B, IFT74, IFT80, IFT88, IFTAP, IGBP1, IGDCC3, IGDCC4, IGF1R, IGF2, IGF2BP1, IGF2BP2, IGF2BP3, IGF2R, IGFBP2, IGFBP3, IGFBP4, IGFBP5,
IGFBP6, IGFBP7, IGFBPL1, IGFL4, IGFLR1, IGHA1, IGHJ3, IGHJ4, IGHJ5, IGHMBP2, IGHV1-2, IGLL1, IGLON5, IGLV1-40, IGLV1-47, IGLV2-23, IGSF11, IGSF21, IGSF22, IGSF3, IGSF8, IGSF9, IGSF9B, IHH, IHO1,
IK, IKBIP, IKBKB, IKBKE, IKBKG, IKZF1, IKZF2, IKZF3, IKZF4, IKZF5, IL10RA, IL10RB, IL11, IL11RA, IL12A, IL12B, IL12RB1, IL12RB2, IL13, IL13RA1, IL15, IL15RA, IL17C, IL17D, IL17RA,
IL17RB, IL17RC, IL17RD, IL17RE, IL17REL, IL18R1, IL1R1, IL1RAP, IL20RA, IL21R, IL23A, IL27, IL2RA, IL2RB, IL31, IL34, IL36G, IL36R, IL4I1, IL4R, IL5, IL5RA, IL6, IL6R, IL6ST,
IL7, ILDR1, ILDR2, ILF3, ILK, ILRUN, IMMP1L, IMMP2L, IMMT, IMP3, IMP4, IMPA1, IMPA2, IMPACT, IMPDH1, IMPDH2, IMPG1, INA, INAFM1, INAFM2, INAVA, INCA1, INCENP, INF2, ING1,
ING2, ING3, ING5, INHA, INHBA, INHBB, INIP, INKA1, INKA2, INO80, INO80C, INO80D, INO80E, INPP1, INPP4A, INPP4B, INPP5A, INPP5B, INPP5D, INPP5F, INPP5J, INPP5K, INPPL1, INSC, INSIG1,
INSIG2, INSL3, INSM1, INSM2, INSR, INSRR, INSYN1, INSYN2A, INTS1, INTS10, INTS11, INTS12, INTS13, INTS14, INTS15, INTS2, INTS3, INTS4, INTS5, INTS6, INTS6L, INTS7, INTS8, INTS9, INTU,
INVS, IP6K1, IP6K2, IPMK, IPO11, IPO13, IPO4, IPO5, IPO7, IPO8, IPO9, IQANK1, IQCB1, IQCC, IQCE, IQCH, IQCK, IQCN, IQGAP1, IQGAP2, IQGAP3, IQSEC1, IQSEC2, IQSEC3, IQUB,
IRAG1, IRAK1, IRAK1BP1, IRAK3, IRAK4, IREB2, IRF1, IRF2, IRF2BP1, IRF2BP2, IRF2BPL, IRF3, IRF4, IRF5, IRF6, IRF7, IRF8, IRGM, IRGQ, IRS1, IRS2, IRS4, IRX1, IRX2-DT, IRX3,
IRX4, IRX5, IRX6, ISCA1, ISCA2, ISG15, ISG20, ISG20L2, ISL1, ISL2, ISLR2, ISM1, ISM2, ISOC1, ISOC2, IST1, ISY1, ISYNA1, ITCH, ITFG1, ITFG2, ITGA1, ITGA11, ITGA2, ITGA2B,
ITGA3, ITGA4, ITGA5, ITGA6, ITGA7, ITGA8, ITGA9, ITGAE, ITGAL, ITGAM, ITGAV, ITGB1, ITGB1BP1, ITGB2, ITGB3, ITGB3BP, ITGB4, ITGB5, ITGB7, ITGB8, ITGBL1, ITIH1, ITIH3, ITIH4, ITIH5,
ITK, ITM2A, ITM2B, ITM2C, ITPA, ITPK1, ITPKA, ITPKB, ITPKC, ITPR1, ITPR2, ITPR3, ITPRID2, ITPRIP, ITPRIPL1, ITPRIPL2, ITSN1, ITSN2, IVD, IVNS1ABP, IWS1, IZUMO1, IZUMO4, JADE1, JADE2,
JADE3, JAG1, JAG2, JAGN1, JAK1, JAK2, JAK3, JAKMIP1, JAKMIP2, JAM2, JAM3, JARID2, JAZF1, JCAD, JDP2, JHY, JKAMP, JMJD1C, JMJD4, JMJD6, JMJD7, JMJD8, JMY, JOSD1, JOSD2,
JPH1, JPH2, JPH3, JPH4, JPT1, JPT2, JRK, JRKL, JSRP1, JTB, JUN, JUNB, JUND, JUP, KANK1, KANK2, KANK3, KANK4, KANSL1, KANSL1L, KANSL2, KANSL3, KANTR, KARS1, KASH5,
KAT14, KAT2A, KAT2B, KAT5, KAT6A, KAT6B, KAT7, KAT8, KATNA1, KATNAL1, KATNAL2, KATNB1, KATNBL1, KATNIP, KAZALD1, KAZN, KBTBD11, KBTBD12, KBTBD2, KBTBD3, KBTBD4, KBTBD6, KBTBD7, KBTBD8, KCMF1,
KCNA1, KCNA2, KCNA3, KCNA4, KCNA5, KCNA6, KCNA7, KCNAB1, KCNAB2, KCNAB3, KCNB1, KCNB2, KCNC1, KCNC3, KCNC4, KCND1, KCND2, KCND3, KCNE3, KCNE4, KCNE5, KCNF1, KCNG1, KCNG2, KCNG3,
KCNH1, KCNH2, KCNH3, KCNH4, KCNH5, KCNH6, KCNH8, KCNIP1, KCNIP2, KCNIP3, KCNIP4, KCNJ10, KCNJ11, KCNJ2, KCNJ3, KCNJ4, KCNJ5, KCNJ5-AS1, KCNJ6, KCNJ8, KCNK1, KCNK10, KCNK12, KCNK13, KCNK2,
KCNK3, KCNK4, KCNK6, KCNK9, KCNMA1, KCNMB3, KCNMB4, KCNN1, KCNN2, KCNN3, KCNN4, KCNQ1, KCNQ2, KCNQ3, KCNQ4, KCNQ5, KCNS1, KCNS2, KCNS3, KCNT1, KCNT2, KCNV1, KCP, KCTD1, KCTD10,
KCTD11, KCTD12, KCTD13, KCTD15, KCTD16, KCTD17, KCTD18, KCTD19, KCTD2, KCTD20, KCTD21, KCTD3, KCTD5, KCTD6, KCTD7, KCTD8, KCTD9, KDELR1, KDELR2, KDELR3, KDF1, KDM1A, KDM1B, KDM2A, KDM2B,
KDM3A, KDM3B, KDM4A, KDM4B, KDM4C, KDM4D, KDM5A, KDM5B, KDM5C, KDM6A, KDM6B, KDM7A, KDM8, KDR, KDSR, KEAP1, KGD4, KHDC1, KHDC3L, KHDC4, KHDRBS1, KHDRBS2, KHDRBS3, KHK, KHNYN,
KHSRP, KIAA0040, KIAA0232, KIAA0319, KIAA0319L, KIAA0586, KIAA0753, KIAA0825, KIAA0930, KIAA1143, KIAA1191, KIAA1210, KIAA1217, KIAA1328, KIAA1549, KIAA1586, KIAA1614, KIAA1671, KIAA1958, KIAA2013, KICS2, KIDINS220, KIF11, KIF12, KIF13A,
KIF13B, KIF14, KIF15, KIF16B, KIF17, KIF18A, KIF18B, KIF19, KIF1A, KIF1B, KIF1C, KIF20A, KIF20B, KIF21A, KIF21B, KIF22, KIF23, KIF26A, KIF26B, KIF27, KIF2A, KIF2C, KIF3A, KIF3B, KIF3C,
KIF4A, KIF5A, KIF5B, KIF7, KIF9, KIFAP3, KIFBP, KIFC1, KIFC2, KIFC3, KIN, KIRREL1, KIRREL2, KIRREL3, KISS1, KISS1R, KIT, KITLG, KIZ, KL, KLC1, KLC2, KLC3, KLC4, KLF1,
KLF10, KLF11, KLF13, KLF14, KLF15, KLF16, KLF2, KLF3, KLF4, KLF5, KLF6, KLF7, KLF8, KLHDC1, KLHDC10, KLHDC2, KLHDC3, KLHDC4, KLHDC8A, KLHDC8B, KLHDC9, KLHL11, KLHL12, KLHL13, KLHL14,
KLHL17, KLHL18, KLHL2, KLHL20, KLHL21, KLHL22, KLHL23, KLHL24, KLHL25, KLHL26, KLHL27, KLHL28, KLHL29, KLHL3, KLHL30, KLHL32, KLHL34, KLHL35, KLHL36, KLHL42, KLHL5, KLHL7, KLHL8, KLHL9, KLK1,
KLK10, KLK13, KLK4, KLLN, KLRG1, KMO, KMT2A, KMT2B, KMT2C, KMT2D, KMT2E, KMT5A, KMT5B, KMT5C, KNDC1, KNL1, KNOP1, KNSTRN, KPNA1, KPNA2, KPNA3, KPNA4, KPNA5, KPNB1, KPTN,
KRABD2, KRABD3, KRABD4, KRAS, KRCC1, KREMEN1, KREMEN2, KRIT1, KRR1, KRT10, KRT10-AS1, KRT17, KRT18, KRT19, KRT7, KRT72, KRT8, KRTAP1-4, KRTAP10-1, KRTAP10-4, KRTAP10-6, KRTAP16-1, KRTAP5-5, KRTAP9-6, KRTCAP2,
KRTCAP3, KRTDAP, KSR1, KSR2, KTN1, KXD1, KY, KYAT1, KYAT3, L1CAM, L2HGDH, L3HYPDH, L3MBTL1, L3MBTL2, L3MBTL3, L3MBTL4, LACC1, LACTB, LACTB2, LAD1, LAG3, LAGE3, LAIR1, LAMA1, LAMA2,
LAMA3, LAMA4, LAMA5, LAMB1, LAMB2, LAMC1, LAMC2, LAMC3, LAMP1, LAMP3, LAMTOR1, LAMTOR2, LAMTOR3, LAMTOR4, LAMTOR5, LANCL2, LANCL3, LAP3, LAPTM4A, LAPTM4B, LARGE1, LARGE2, LARP1, LARP1B, LARP4,
LARP4B, LARP6, LARP7, LARS1, LARS2, LAS1L, LASP1, LAT, LAT2, LATS1, LATS2, LAYN, LBH, LBHD1, LBHD2, LBR, LBX1, LBX2, LCA5, LCA5L, LCE1D, LCE3A, LCK, LCLAT1, LCMT1,
LCMT2, LCN10, LCN6, LCN8, LCOR, LCORL, LCP1, LDAF1, LDAH, LDB1, LDB3, LDHA, LDHB, LDHC, LDLR, LDLRAD3, LDLRAD4, LDLRAP1, LDOC1, LEF1, LEFTY1, LEKR1, LEMD1, LEMD2, LEMD3,
LENEP, LENG1, LENG8, LEP, LEPR, LEPROT, LEPROTL1, LETM1, LETM2, LETMD1, LFNG, LGALS1, LGALS3, LGALS3BP, LGALS8, LGALS9, LGALS9C, LGALSL, LGI2, LGI3, LGI4, LGMN, LGR4, LGR5, LGR6,
LHB, LHCGR, LHFPL2, LHFPL3, LHFPL5, LHFPL6, LHPP, LHX1, LHX2, LHX3, LHX4, LHX5, LHX6, LHX9, LIAS, LIAT1, LIF, LIFR, LIG1, LIG3, LIG4, LILRB1, LILRB3, LILRB5, LIMA1,
LIMCH1, LIMD1, LIMD2, LIME1, LIMK1, LIMK2, LIMS1, LIMS2, LIN28B, LIN37, LIN52, LIN54, LIN7A, LIN7B, LIN7C, LIN9, LINGO1, LINS1, LIPA, LIPE, LIPG, LIPT1, LIPT2, LITAF, LIX1L,
LKAAEAR1, LLGL1, LLGL2, LLPH, LMAN1, LMAN2, LMAN2L, LMBR1, LMBR1L, LMBRD1, LMBRD2, LMCD1, LMF1, LMF2, LMLN, LMNA, LMNB1, LMNB2, LMNTD2, LMO1, LMO2, LMO4, LMO7, LMO7DN, LMOD1,
LMTK1, LMTK2, LMTK3, LMX1A, LMX1B, LNP1, LNPEP, LNPK, LNX2, LOC102723971, LOC102724159, LOC400499, LOC441493, LOC730098, LONP1, LONP2, LONRF1, LONRF3, LOX, LOXL1, LOXL2, LOXL3, LOXL4, LPAR1, LPAR2,
LPAR3, LPAR5, LPCAT1, LPCAT3, LPCAT4, LPGAT1, LPIN2, LPIN3, LPL, LPP, LPXN, LRAT, LRATD1, LRATD2, LRBA, LRCH1, LRCH3, LRCH4, LRCOL1, LRFN2, LRFN3, LRFN4, LRFN5, LRIF1, LRIG1,
LRIG2, LRIG3, LRMDA, LRP1, LRP10, LRP11, LRP12, LRP1B, LRP2, LRP2BP, LRP3, LRP4, LRP5, LRP5L, LRP6, LRP8, LRPAP1, LRR1, LRRC1, LRRC10B, LRRC14, LRRC14B, LRRC15, LRRC2, LRRC20,
LRRC23, LRRC24, LRRC25, LRRC26, LRRC27, LRRC28, LRRC3, LRRC32, LRRC34, LRRC36, LRRC37A3, LRRC37B, LRRC38, LRRC3B, LRRC4, LRRC40, LRRC41, LRRC42, LRRC43, LRRC45, LRRC46, LRRC47, LRRC49, LRRC4B, LRRC4C,
LRRC56, LRRC57, LRRC58, LRRC59, LRRC61, LRRC63, LRRC7, LRRC71, LRRC74B, LRRC75A, LRRC75B, LRRC8A, LRRC8B, LRRC8C, LRRC8D, LRRC8E, LRRC9, LRRCC1, LRRD1, LRRFIP1, LRRFIP2, LRRIQ1, LRRIQ3, LRRK1, LRRK2,
LRRN1, LRRN2, LRRN3, LRRTM1, LRRTM4, LRSAM1, LRTM2, LRTOMT, LRWD1, LSG1, LSM1, LSM10, LSM11, LSM14A, LSM14B, LSM2, LSM3, LSM4, LSM5, LSM6, LSM7, LSM8, LSP1, LSR, LSS,
LST1, LTA4H, LTAP1, LTB4R, LTBP1, LTBP2, LTBP3, LTBP4, LTBR, LTC4S, LTF, LTK, LTO1, LTV1, LUC7L, LUC7L2, LUC7L3, LUM, LURAP1, LURAP1L, LUZP1, LUZP2, LVRN, LXN, LY6E,
LY6G5C, LY6G6E, LY6H, LY6K, LY75, LYAR, LYL1, LYN, LYNX1, LYPD1, LYPD3, LYPD5, LYPD6, LYPD6B, LYPLA1, LYPLA2, LYPLAL1, LYRM1, LYRM2, LYRM4, LYRM7, LYRM9, LYSET, LYSMD2, LYSMD3,
LYSMD4, LYST, LZIC, LZTFL1, LZTR1, LZTS1, LZTS2, LZTS3, M1AP, M6PR, MAB21L4, MACF1, MACIR, MACO1, MACROD1, MACROD2, MACROH2A1, MACROH2A2, MAD1L1, MAD2L1, MAD2L1BP, MAD2L2, MADCAM1, MADD, MAEA,
MAEL, MAF, MAF1, MAFA, MAFB, MAFF, MAFG, MAFK, MAG, MAGEA4, MAGED1, MAGED2, MAGI1, MAGI2, MAGI3, MAGIX, MAGOH, MAGOHB, MAIP1, MAJIN, MAK, MAK16, MAL, MAL2, MALRD1,
MALT1, MAMDC4, MAML1, MAML2, MAML3, MAMLD1, MAMSTR, MAN1A1, MAN1A2, MAN1B1, MAN1C1, MAN2A2, MAN2B1, MAN2B2, MAN2C1, MANBA, MANBAL, MANEA, MANEAL, MANF, MANSC1, MAOA, MAOB, MAP1A, MAP1B,
MAP1LC3A, MAP1LC3B, MAP1S, MAP2, MAP2K1, MAP2K2, MAP2K3, MAP2K4, MAP2K5, MAP2K6, MAP2K7, MAP3K1, MAP3K10, MAP3K11, MAP3K12, MAP3K13, MAP3K14, MAP3K15, MAP3K20, MAP3K21, MAP3K3, MAP3K4, MAP3K5, MAP3K6, MAP3K7,
MAP3K7CL, MAP3K8, MAP3K9, MAP4, MAP4K1, MAP4K2, MAP4K3, MAP4K4, MAP4K5, MAP6, MAP6D1, MAP7, MAP7D1, MAP7D2, MAP7D3, MAP9, MAPDA, MAPK1, MAPK10, MAPK11, MAPK12, MAPK13, MAPK14, MAPK15, MAPK1IP1L,
MAPK3, MAPK4, MAPK6, MAPK7, MAPK8, MAPK8IP1, MAPK8IP2, MAPK8IP3, MAPK9, MAPKAPK2, MAPKAPK3, MAPKAPK5, MAPKBP1, MAPRE2, MAPRE3, MAPT, MARCHF10, MARCHF11, MARCHF2, MARCHF3, MARCHF4, MARCHF5, MARCHF6, MARCHF7, MARCHF8,
MARCHF9, MARCKS, MARCKSL1, MARCO, MARF1, MARK1, MARK2, MARK3, MARK4, MARS1, MARS2, MARVELD1, MARVELD2, MASP2, MAST1, MAST2, MAST3, MAST4, MASTL, MAT2A, MAT2B, MATCAP1, MATCAP2, MATK, MATN1,
MATN2, MATN3, MATN4, MATR3, MAU2, MAVS, MAX, MAZ, MB21D2, MBD1, MBD3, MBD3L1, MBD4, MBD5, MBD6, MBIP, MBLAC1, MBLAC2, MBNL1, MBNL3, MBOAT1, MBOAT2, MBOAT7, MBP, MBTD1,
MBTPS1, MBTPS2, MC1R, MC5R, MCAM, MCAT, MCC, MCCC1, MCCC2, MCCD1, MCEE, MCF2, MCF2L, MCF2L2, MCFD2, MCHR1, MCIDAS, MCL1, MCM10, MCM2, MCM3, MCM3AP, MCM4, MCM5, MCM6,
MCM7, MCM8, MCM9, MCMBP, MCMDC2, MCOLN1, MCOLN2, MCOLN3, MCPH1, MCRIP1, MCRIP2, MCRS1, MCTP1, MCTP2, MCU, MCUB, MCUR1, MDC1, MDFI, MDFIC, MDGA1, MDGA2, MDH1, MDH1B, MDH2,
MDK, MDM2, MDM4, MDN1, MDP1, ME1, ME2, ME3, MEA1, MEAF6, MEAK7, MECOM, MECP2, MECR, MED10, MED12, MED12L, MED13, MED13L, MED14, MED15, MED16, MED17, MED19, MED20,
MED21, MED22, MED23, MED24, MED25, MED26, MED27, MED28, MED29, MED30, MED31, MED4, MED6, MED7, MED8, MED9, MEDAG, MEF2A, MEF2B, MEF2C, MEF2D, MEGF10, MEGF11, MEGF6, MEGF8,
MEGF9, MEIG1, MEIOB, MEIOC, MEIS1, MEIS2, MEIS3, MELK, MELTF, MEMO1, MEN1, MEOX2, MEPCE, MERTK, MESD, MESP1, MESP2, MEST, MET, METAP1, METAP1D, METAP2, METRN, METRNL, METTL1,
METTL13, METTL14, METTL15, METTL16, METTL17, METTL18, METTL21A, METTL22, METTL23, METTL24, METTL25, METTL25B, METTL26, METTL27, METTL2A, METTL2B, METTL3, METTL4, METTL5, METTL6, METTL8, METTL9, MEX3A, MEX3B, MEX3C,
MEX3D, MFAP1, MFAP2, MFAP3, MFAP3L, MFAP4, MFAP5, MFF, MFGE8, MFHAS1, MFN1, MFN2, MFNG, MFRP, MFSD1, MFSD11, MFSD12, MFSD2A, MFSD2B, MFSD6, MFSD6L, MFSD8, MGA, MGAM, MGAT1,
MGAT2, MGAT3, MGAT4A, MGAT4B, MGAT4C, MGAT4D, MGAT5, MGAT5B, MGLL, MGME1, MGMT, MGP, MGRN1, MGST1, MGST3, MIA2, MIA3, MIB1, MIB2, MICAL1, MICAL2, MICAL3, MICALL1, MICALL2, MICB,
MICOS10, MICOS10-NBL1, MICOS13, MICU2, MICU3, MID1, MID2, MIDEAS, MIDN, MIEF1, MIEF2, MIEN1, MIER1, MIER2, MIER3, MIF, MIF4GD, MIGA1, MIGA2, MIIP, MIMS1, MIMS2, MINAR1, MINDY1, MINDY2,
MINDY4, MINK1, MINPP1, MIOS, MIPEP, MIPOL1, MIR1915HG, MIR9-1HG, MIS12, MIS18BP1, MISFA, MISO1, MISP, MISP3, MITD1, MITF, MIX23, MIXL1, MKI67, MKKS, MKLN1, MKNK1, MKNK2, MKRN1, MKRN2,
MKRN3, MKS1, MKX, MLC1, MLEC, MLF1, MLF2, MLH1, MLKL, MLLT1, MLLT10, MLLT3, MLLT6, MLNR, MLPH, MLST8, MLX, MLXIP, MLXIPL, MLYCD, MMAB, MMACHC, MMADHC, MMD, MMD2,
MME, MMEL1, MMP11, MMP14, MMP15, MMP16, MMP17, MMP2, MMP23B, MMP24, MMP24OS, MMP25, MMP28, MMP7, MMRN2, MMS19, MMS22L, MMUT, MN1, MNAT1, MND1, MNMIP1, MNS1, MNT, MNX1,
MOAP1, MOB1A, MOB1B, MOB3A, MOB3B, MOB3C, MOB4, MOCOS, MOCS1, MOCS2, MOCS3, MOGAT1, MOGAT3, MOGS, MOK, MON1A, MON1B, MON2, MORC2, MORC3, MORC4, MORF4L1, MORF4L2, MORN1, MORN2,
MORN3, MORN4, MORN5, MOS, MOSMO, MOSPD1, MOSPD2, MOSPD3, MOV10, MOV10L1, MOXD1, MPC1, MPC2, MPDZ, MPEG1, MPG, MPHOSPH10, MPHOSPH6, MPHOSPH8, MPHOSPH9, MPI, MPIG6B, MPL, MPLKIP, MPND,
MPO, MPP1, MPP2, MPP3, MPP7, MPPE1, MPPED1, MPPED2, MPRIP, MPST, MPV17, MPV17L, MPV17L2, MPZ, MPZL1, MPZL2, MPZL3, MRAP2, MRAS, MRC2, MRE11, MREG, MRFAP1, MRFAP1L1, MRGBP,
MRGPRF, MRI1, MRM1, MRM2, MRM3, MRNIP, MRO, MROH1, MROH2B, MROH6, MROH8, MRPL1, MRPL10, MRPL11, MRPL12, MRPL13, MRPL14, MRPL15, MRPL16, MRPL17, MRPL18, MRPL19, MRPL2, MRPL20, MRPL21,
MRPL23, MRPL24, MRPL27, MRPL28, MRPL3, MRPL30, MRPL33, MRPL34, MRPL35, MRPL36, MRPL37, MRPL38, MRPL39, MRPL4, MRPL40, MRPL41, MRPL42, MRPL43, MRPL44, MRPL45, MRPL46, MRPL47, MRPL48, MRPL49, MRPL50
